Organism: Mus musculus
Source: miEAA, miRTarBase mature

microRNAs (3):
mmu-miR-3098-3p, mmu-miR-683, mmu-miR-883a-5p

microRNA set: Mrps14
